Compounds and their targets, Probes & Drugs
Organism: Homo sapiens
Each line gives the genes, then the name.

SHC (biochemical pActivity 4.05) -> Ferulenol
SHC (biochemical pActivity 4.16); TDP1 (biochemical pActivity 4.35); ALOX15 (biochemical pActivity 4.78) -> UMBELLIPRENIN
SHC (biochemical pActivity 6.39); LSS (biochemical pActivity 7.95) -> PD007272
SHC (biochemical pActivity 6.55); LSS (biochemical pActivity 7.54) -> PD008520
SHH (biochemical pActivity 5.51; cellular pActivity 5.4) -> ROBOTNIKININ
SHH (cellular pActivity 5.0); HHAT (cellular pActivity 5.6) -> RU-SKI 43
SHH (cellular pActivity 7.0) -> MMV007907
SHH (cellular pActivity 7.0); SMO (cellular pActivity 6.85) -> CUR 61414
SHH (cellular pActivity 7.1) -> PD232855
SHH (cellular pActivity 7.4); SMO (cellular pActivity 8.52) -> HhAntag
SHH (cellular pActivity 7.52) -> JK184
SHMT1 (biochemical pActivity 6.08); SHMT2 (biochemical pActivity 6.08) -> SHMT-IN-1
SHMT1 (biochemical pActivity 7.54); SHMT2 (biochemical pActivity 7.54) -> SHMT-IN-2
SHMT1 (biochemical pActivity 7.74); SHMT2 (biochemical pActivity 7.74) -> (Rac)-SHIN2
SHMT1 (biochemical pActivity 8.1); SHMT2 (biochemical pActivity 8.1) -> SHIN1
SHMT2 (biochemical pActivity 5.41) -> WAY-326362
SIAH1 (inhibitor; covalent) -> PD194809
SIGMAR1 (agonist) -> (+)-SK&F10047
SIGMAR1 (agonist); CHRM1 (agonist) -> AF-710B
SIGMAR1 (binding agent; biochemical pActivity 7.72) -> PANAMESINE
SIGMAR1 (biochemical pActivity 5.04); SLC6A3 (biochemical pActivity 6.12) -> PD179497
SIGMAR1 (biochemical pActivity 5.12) -> U-54494A hydrochloride
SIGMAR1 (biochemical pActivity 5.13); TMEM97 (biochemical pActivity 7.87) -> PD117941
SIGMAR1 (biochemical pActivity 5.38) -> PD043608
SIGMAR1 (biochemical pActivity 5.46) -> PD092953
SIGMAR1 (biochemical pActivity 5.57) -> N-Methyltetrahydroisoquinoline
SIGMAR1 (biochemical pActivity 5.75); GRIN2C (biochemical pActivity 6.05) -> PD119706
SIGMAR1 (biochemical pActivity 5.75); TMEM97 (modulator; biochemical pActivity 7.89; cellular pActivity 7.89) -> WLB-89462
SIGMAR1 (biochemical pActivity 5.8) -> PD089997
SIGMAR1 (biochemical pActivity 5.8); TMEM97 (biochemical pActivity 5.97); LRRK2 (biochemical pActivity 5.78) -> MLi-2-NC
SIGMAR1 (biochemical pActivity 5.82); TMEM97 (biochemical pActivity 7.0); HRH3 (cellular pActivity 8.5) -> KSK67
SIGMAR1 (biochemical pActivity 5.83); SLC6A4 (biochemical pActivity 5.02); SLC6A3 (biochemical pActivity 6.94) -> PD217160
SIGMAR1 (biochemical pActivity 5.84) -> PD175015
SIGMAR1 (biochemical pActivity 5.89); TMEM97 (biochemical pActivity 7.34; cellular pActivity 6.62) -> UKH-1114
SIGMAR1 (biochemical pActivity 5.8; cellular pActivity 5.8); SLC6A3 (cellular pActivity 8.92) -> CHEMBL1643901
SIGMAR1 (biochemical pActivity 5.9) -> Beta-Diethylamino-propiophenon
SIGMAR1 (biochemical pActivity 5.9); TMEM97 (biochemical pActivity 6.82); HTR2B (biochemical pActivity 5.82) -> BAY-070
SIGMAR1 (biochemical pActivity 5.97); DRD2 (biochemical pActivity 5.62; cellular pActivity 6.05); DRD3 (cellular pActivity 6.6) -> PD161676
SIGMAR1 (biochemical pActivity 6.0); REP (biochemical pActivity 5.78); HTR2C (cellular pActivity 5.38) -> PD182313
SIGMAR1 (biochemical pActivity 6.01) -> PD217383
